GO term: vestibular reflex
Species: Xenopus tropicalis
Database: Gene Ontology annotations
Description: A reflex process in which a response to an angular or linear acceleration stimulus begins with an afferent nerve impulse from a receptor in the inner ear and ends with the compensatory action of eye muscles. Signaling never reaches a level of consciousness.
Identifier: GO:0060005
Parent terms: is a reflex
Aspect: biological process
Evidence codes: IBA biological aspect of ancestor

Genes annotated directly (3):
- LOC116411739: involved in, IBA
- tmc1 (transmembrane channel like 1): involved in, IBA
- tmc2l (transmembrane channel like 2 like): involved in, IBA
